ZNF282 (zinc finger protein 282)
Homo sapiens, ChIP-Atlas target genes

Method: ChIP-seq peaks within 1 kb of the transcription start site, averaged over public experiments; at most 1,000 genes are listed

Genes ranked by mean peak score (1000):
STX16, RPUSD1, CHTF18, DHRS4L2, GOLPH3, NBEAL2, GPR137, CDK12, DENR, RBM43, CTSZ, RFX1, SLC44A1, KLHL15, EHMT1, BTNL10P, TUSC3, KRAS, RAVER2, RUNX1T1, GP1BB, DSC2, DPYD, SACK1A, TGIF1,
TMEM17, MYADM, PSMD5, CYP4F3, LDB1, NUP153, CXCL2, UTP4, DERPC, CHTF8, P2RX6, SZT2, MED8, WAPL, ACP5, RPS11, ZNF428, PRRT1, PPT2, MEX3B, ERCC6L2, UROD, GEMIN8, NIBAN1, ZNF268,
TSG101, ATXN1L, MYO1C, APOBEC3C, FOSL1, TUBGCP5, ZNF346, MAPK14, JADE1, QRICH1, PPP4R3B, C2CD2L, FAT1, KCTD18, LYL1, PER3, TTLL12, CLSTN1, KLK1, CDS1, CTXN1, UBTF, AIFM2, STXBP4, COX11,
APOBEC3B, TMEM18, BAD, PHF19, CDC5L, TRIM28, TMEM191B, PRDX1, FNDC3A, HDAC4, SFXN5, VCL, ANK1, CDKL1, TRIM6-TRIM34, TRIM6, TPD52, MAP2K2, PPM1L, HK1, ASXL1, SIPA1, IREB2, SLC25A11, RNF167,
BTBD10, PIK3R3, ZBED11, MAP1LC3B2, ZNF217, NES, MCM7, AP4M1, ACVR1, NDUFB2, SLC2A4RG, CERS2, HIP1, TPI1, CSTF1, AURKA, LCOR, DHDDS, TUBG1, RETREG3, E2F3, RAB3B, CHAF1A, PUF60, MINDY4,
SEC62, AGPAT2, PTPN4, UTP18, MBTD1, NCAPG, TTC23, LRRC28, ADARB1, AGRN, OSBPL3, ERLIN1, ORAI1, ALAD, NCOA4, BANP, MDM4, ARF3, SMG5, CRELD1, ADGRL1, KATNAL1, NOP14, GRK4, IMPDH1,
BAZ1B, KPNA2, FAM76A, TIPIN, UBXN10, TPRKB, PLA2G2C, PHF1, APLP2, MANSC1, FGFR3, SLC12A4, PRKCQ, SEPTIN5, WASL, DNM1L, HDAC6, TMEM183A, RPS19, FAM131A, JADE3, DCLRE1B, AP4B1, KIF18B, LUC7L2,
SLC29A1, FASN, NFE2L2, TMEM209, WDR38, SACM1L, AVPI1, PNMT, NAA35, MARCHF7, LY6E, FLNC, DNA2, MARCHF2, TRAK2, STRADB, ANKFY1, GXYLT1, MICOS10-NBL1, MICOS10, SETD5, PDXK, TUBA1C, NIPSNAP3A, TMEM145,
SLC35A5, ATG3, NHSL3, XPC, LSM3, ATAD2, LAMP1, PROKR1, KIFC3, PBLD, HNRNPH3, ZNF846, DHRS4L1, TMBIM4, SETX, SEC22C, NKTR, RAD50, CCDC6, SCRIB, TMEM43, CHCHD4, CEBPD, RC3H2, PLOD1,
CLCF1, STYXL1, MARCHF6, ELOVL1, CSKMT, C11orf98, ADNP, UCP2, PHF3, SF1, SPATC1L, CLCC1, NAA38, DNM2, CYB5D1, NFE2, ARID1A, PTGR3, FAR2, PITX1, TRAPPC2, OFD1, TSHZ1, RC3H1, SNAP29,
PI4KA, RNF157, MANBAL, WASHC2C, KIF1B, TCP11L1, STRIP1, CLTA, RAP1GAP, PSMA6, PPOX, FUCA2, MBTPS1, ZZZ3, WDR77, ATP5PB, TAS1R1, NOL9, UBR5, SENP5, PLEKHA1, E2F8, NUP214, H4C11, SRCAP,
LOC730183, ERGIC2, PRAME, NUDT12, DARS1, MAD1L1, TRDMT1, GPHRA, TSPYL6, RILP, B3GNT5, DRC4, ACYP2, LIG4, FERMT3, ABHD13, PAXBP1, PPP1R14A, APOC1, RXRA, THEM4, NOC2L, KLHL17, DYRK3, SUMO2,
VWA7, PAXIP1, SMYD4, RPA1, CRKL, TMSB10, MMS22L, MAN2A2, TMEM168, KLHL24, CYRIB, TMEM242, VPS4A, TAOK1, NUDT16, TNS2, HS3ST3B1, CCT8, ZNF510, IRF2BP1, RSPH3, DNAJB2, PRR19, PAFAH1B3, CCDC136,
TMEM198, CHPF, RASSF7, LMNTD2, B3GALT4, ADAMTS3, SF3A2, PLEKHJ1, WNK2, TEF, SELENOH, SLC10A3, RAB9A, PRMT6, ZNF862, BCL2L13, RPL10A, ARC, ESYT2, AGFG2, RNASEH2C, PDCD4, GET4, SRSF10, G0S2,
CLTB, ANTKMT, MED1, ASH2L, ZEB1, PPIA, RPL12, LRSAM1, ASIC4, ZBTB2, DCTN2, SKA3, MRPL57, ICA1, AURKAIP1, USP36, CD2AP, TLCD4-RWDD3, TLCD4, SUPT5H, SUGP1, MAU2, ZNF25, OTUB2, ZFP36L2,
PGAM5, WDR73, SNX17, EIF2B4, C8orf82, ISYNA1, HSPA4, CAPN7, CAVIN1, WDR55, USP40, SH2B3, CCNC, RNF207, ART5, PPIL2, DAZAP1, NRBF2, GCLC, RNPS1, DDX42, CCDC47, TEAD1, RHBDL1, MIER3,
FAM135A, RFC5, LZTR1, LTV1, TRUB2, COQ4, TAL1, ANXA11, STX3, RBM15, C6orf89, CLDN12, JOSD2, WNK4, CS, ITPR1, ZDHHC7, HERC1, FAM199X, EIF4A3, NR2C2, GORASP2, PRR5, GSE1, SEPTIN7,
POLR2J3, MAPK8, INKA2, DDX20, THAP7, HMGA1, APBA2, ZNF341, CUL5, CELSR3, NAB1, TMCO1, RGL2, HSPA9, NOL11, ZNF436, ECHS1, RPL6, PTPN11, DNAJC27, MACIR, NUDT8, RFK, NTAQ1, NANP,
MYPOP, EIF2S3, KCNH5, FIBP, TIMM44, MDK, CAB39, PEAK1, HMG20A, STK4, STK17A, KLF16, GPATCH3, USP54, FSIP1, PITHD1, NR1D2, NKIRAS1, POGZ, CBX4, MAP10, FRAT2, SPRTN, EXOC8, RHBDD1,
AKAP1, TBK1, SRPK1, GTF2H4, CEP350, BMF, TBC1D5, SOCS2, SLC52A2, FBXL6, MOB1B, HACL2, DYRK1B, ATXN2L, CHMP2A, UPF1, TMPO, BAG6, COASY, NOP16, HIGD2A, WASHC2A, ANXA7, ZNF32, PRKAR2B,
CYB561D1, ARID3A, SSBP3, THUMPD3, LCORL, VMAC, NDUFA11, MRPL40, HIRA, MST1, EFHC1, ANXA2, ASF1B, SELENOV, SACK1E, ATAD3A, LMBR1, PDSS2, ISG20, PPIL3, NIF3L1, DICER1, TMEM191C, TMCC2, FUBP1,
DNAJB4, TPR, ODR4, NDUFS7, MAPK6, AGA, IMPA2, ATF7-NPFF, ATF7, STK32B, PLEKHG4, RPS6, CMIP, FOXK2, NUMBL, CAPN2, FBXO17, COPS4, MICALL1, TMEM132A, IGSF11, CDK5R1, RRP9, PARP3, ZNF460,
CD68, MPC2, KAT5, DCAF6, EMD, TSPAN3, MICAL2, CDKN2C, PGBD2, SP8, NPTN, ZNF397, MTMR3, TMEM250, PSMG1, MRPS15, KIN, ATP5F1C, SYNM, UBE2D3, PPP1R13L, CCDC91, ARRDC1, PPP1R12A, CPEB2,
SS18L2, DNAJB12, IPO13, THOC1, MAPK1, ETFA, ZCCHC14, TACC1, COQ8A, TADA3, PPP3CC, HES1, ARPC4-TTLL3, ARPC4, ITGB1, GBA1, SPDL1, CTDSP1, ZNF687, ZNF408, ARHGAP1, EIF1, RIMOC1, AP2A2, DDAH2,
EHBP1L1, ZBTB12, SNAPC3, RHOF, RCC1, OPHN1, PMF1-BGLAP, PMF1, SLC71A3P, ROGDI, NAA60, SNX5, POP7, NFYC, MGME1, CTDSPL2, CEP120, MTMR9, SMG7, DGCR8, TNPO1, PI16, HDAC10, CCNT1, DYNLT4,
BTBD19, ZNF771, ZYG11A, SNRPE, POR, GAGE2C, GAGE2B, GAGE2A, MIER1, ANKRD13C, ZNF641, SFSWAP, RTL10, MRPS18C, HELQ, GNB1L, VPS13B, SLC35E2A, NAPRT, TRIP4, SAMD4A, PXMP2, POLE, PRKACA, AGBL3,
H4C12, CCNB2, TFR2, NIN, LARGE2, CEP135, SNAP47, SLC25A4, FOSL2, SH2B2, CAND1, ADAT1, TOP3B, MMP15, KIAA1191, ATP2A3, ANKRD40, PMS1, ORMDL1, TRIM45, MATR3, FLOT1, COPB2, SRRT, ZNF292,
NR6A1, LEMD2, RBM34, CCDC12, ABCC5, PRKCSH, PAGR1, CDK14, ODAD3, LSR, DDHD2, TSC22D2, JMJD4, UFD1, CDC45, ANKRD12, PYGO2, LOC101928120, ATXN2, NEURL1B, ABCF1, WDR4, SDF2L1, RNF19A, RIF1,
CD55, BRD2, TIGAR, GALK1, TSPAN4, REPS1, POLR2L, PKIA, AP5Z1, C19orf25, TMBIM1, RALBP1, PKM, KIF1C, INCA1, GTPBP3, ZNF543, NPB, SMC1A, RIBC1, EXOC3L2, EIF5, AKAP8, IFT70B, RCL1,
AHCYL2, TAB3, PHF13, HIC2, WDTC1, WDR62, THAP8, UBE2L3, TRMT2A, RANBP1, PRR3, PDLIM7, PROSER3, PPARD, HSPB6, CEMP1, SKIC2, PPP1R12B, NELFE, ZBTB45, CNOT10, CCDC107, DTNBP1, CAND2, SIVA1,
MTIF2, DLGAP4, DESI2, SAMTOR, TLE2, PPP5D1P, MTG1, CEP192, CALM3, PTOV1, HNRNPH1, EXOSC6, CUTA, BCAS3, KLHL12, HMCES, CYCS, TFPT, SHPRH, PRPF31, PHPT1, EIF1AD, BANF1, SAXO2, PCDH9,
EFL1, CYBA, SYCN, PTPN1, DNAJC16, YEATS4, OTULIN, JMJD1C, TMEM87B, PODNL1, DCAF15, SLC35B2, DPP9, ZNF576, VARS1, SCAND1, RPS28, NDUFA7, MRTO4, IRGQ, EMC1, CCDC24, ACBD4, SLC33A1, PNPLA6,
FNIP2, TNFRSF12A, HSP90AB1, ESRRA, UGP2, RBBP5, PUS10, PEX13, DDX59, NAPA, C1RL, ZNG1E, ZNG1C, ATF2, ABCC10, WDR6, SSBP1, RPL27A, MED23, DMXL1, PMVK, ME2, MIR3667HG, SF3A3, SCAP,
CRK, MEAK7, ADRM1, FAM174C, SLC15A4, QKI, POMGNT2, ZNF706, SUPV3L1, SSNA1, SAYSD1, LIMS1, FGD4, DDX11, CSDE1, ANAPC2, UBE2O, TOR1AIP1, THOC6, SLC35A4, SHTN1, HCFC1R1, APBB3, AANAT, MAP4,
MAPK8IP3, KDM4C, C1orf74, ARL2, RNF225, LRP12, C3orf86P, BCAR1, NOLC1, MFSD8, FAR1, ABHD18, VILL, SLC25A37, GP6, ASB6, LRP10, RAF1, AP1M1, PDE8A, COQ9, CIAPIN1, CUL3, TBC1D25, RASGEF1C,
NEDD4L, NSUN3, IQSEC1, DHFR2, YIPF3, POLR1C, AKTIP, AHCTF1, TIMM13, SEH1L, KIAA1586, RHOT2, RAMAC, RAD23A, CUL7, CCZ1B, ANKRD50, TMC6, SCAMP5, H2AZ2, DDIT4, PIGK, PHF5A, MRPS7, GRWD1,
GGA3, FAM168A, ACO2, TMEM222, PPARGC1B, MXRA8, LINGO1, CCNI, GGNBP2, ZNF165, METTL1, EEF1AKMT3, GSTA4, THAP9, SEC31A, FNDC4, ZNG1F, MAK16, ZNF487, SLC13A3, VPS33A, TCAF2, FBXO42, ATP13A3, RIMBP3,
RAPH1, PRC1, SLC26A6, ZNF140, ZMPSTE24, INO80C, ANKRD13D, SNRPG, LIN9, KNL1, HPF1, GINS3, ZFP91, TMEM64, RAB6B, LPXN, NCBP2AS2, NCBP2, GNB2, NMRAL1, HSPE1-MOB4, HSPE1, HSPD1, HMOX2, TRAPPC9,
TNPO3, DCPS, ZNF335, USP45, P4HA1, HNRNPLL, CCDC85B, SLC66A1, OSR2, NRAS, N4BP2, AKR7A2, TAP1, PTCD1, PSMB9, DGAT2, CPSF4, BNIP3L, TMEM229B, PDF, FIS1, ZNF280A, THAP1, RFXANK, MAN2C1,
BORCS8, HSD17B8, DGCR6L, ZNF438, TUBA1B, TMEM170A, ZDHHC5, TRMT112, PRDX5, NDUFS3, LSM14B, KBTBD4, ASPSCR1, YPEL1, BTG2, ACCS, ABR, ZFP30, RCCD1, RPS7, AJM1, SNAPC5, SH3BGRL3, RAN, RAB8A
